Structure: larval segmental nerve branch SNc of A1-7
Species: Drosophila melanogaster
Database: Alliance of Genome Resources curated wild-type expression
Description: Posteriorly directed ventral branch of segmental nerve of larval A1-7 that exits the ventral nerve cord through the segmental nerve root. It innervates the external ventral acute musculature muscles and carries axons of the ventral sensory cluster.
Identifier: FBbt:00007329
Synonyms: SNc
Parent terms: is a larval abdominal nerve; part of larval abdominal segmental nerve
Child terms with annotated genes: peripheral glial cell 4 of SNc (1)

Genes expressed here (2):
- bon (bonus): (third instar larval stage, in situ reporter)
- unc-5 (unc-5): (embryonic stage 17, immunohistochemistry) PMID:11719202; (embryonic stage 16, immunohistochemistry) PMID:11719202

Further genes annotated to more specific terms (1):
Con
